Organism: Canis lupus familiaris
Source: Gene Ontology annotations
Aspect: molecular function
Evidence codes: IBA biological aspect of ancestor; IEA electronic annotation

Genes annotated directly (4):
- FCER1A (Fc epsilon receptor Ia): enables, IBA; IEA
- FCER1G (Fc epsilon receptor Ig): contributes to, IEA
- FCER2 (Fc epsilon receptor II): enables, IEA
- LGALS3 (galectin 3): enables, IBA; IEA

GO term: IgE binding
Binding to an immunoglobulin of the IgE isotype.
Identifier: GO:0019863
Parent terms: is a immunoglobulin binding
